Organism: Homo sapiens
Source: Harmonizome dataset HMDB Metabolites of Enzymes
Set type: metabolite
Association: protein-metabolite associations by manual literature curation
Measurement: association by literature curation

Genes (34):
MTTP, SLC27A1, LPL, DGAT2, MOGAT2, PNLIPRP2, PNPLA4, APOA4, CETP, LIPG, CES1, PNPLA3, CEL, LIPF, PLB1, MOGAT3, APOE, LIPC, MGLL, LIPA, PNLIPRP1, LIPE, APOA1, CPT1A, MOGAT1,
DGAT1, APOA5, CD36, P4HB, CPT1B, CPT2, APOC3, APOB, PNLIP

Gene set: TG(18:1(9Z)/20:2n6/20:4(5Z,8Z,11Z,14Z))
Link: http://www.hmdb.ca/metabolites/HMDB50050
